Compound: 1-butanol
Species: Homo sapiens
Database: DSigDB
Evidence: text mining of abstracts

Genes named with it (50):
- AATF (apoptosis antagonizing transcription factor): PMID 20118551, 20363706, 24884823, 21485278, 21485278
- ABCA1 (ATP binding cassette subfamily A member 1): PMID 22340569, 20940027, 22886763, 21040561, 21699753, 21703595
- ACADS (acyl-CoA dehydrogenase short chain): PMID 22803344, 20625717, 23292245, 21569861, 22776992
- ACHE (acetylcholinesterase (Yt blood group)): PMID 23930001, 23368937, 22107832, 21928370, 20118551, 20363706
- ACKR5 (atypical chemokine receptor 5): PMID 20450052, 22344529, 23766852, 23624065, 24597831, 24148097
- AKR1B1 (aldo-keto reductase family 1 member B): PMID 20195860, 24010360, 23575770, 22139042, 22576944, 23760499
- ALB (albumin): PMID 23986971, 22664465, 24390408, 23662182, 22248148
- APP (amyloid beta precursor protein): PMID 21693162, 21693162, 20118551, 23041113, 23041113, 23041113
- ATP8A2 (ATPase phospholipid transporting 8A2): PMID 22095002, 20346916, 23506247, 22474341, 24999585, 23838793
- BBS9 (Bardet-Biedl syndrome 9): PMID 22876675, 21371845, 20422162, 23678468, 23179100, 22128741
- BCL2 (BCL2 apoptosis regulator): PMID 22340569, 20138133, 20940027, 21718292, 21234328, 24940903
- CASP3 (caspase 3): PMID 22340569, 20940027, 21718292, 21234328, 22972321, 22687398
- CBL (Cbl proto-oncogene): PMID 21462973, 21603234, 23957842, 24014306, 21568875, 23613974
- CFB (complement factor B): PMID 23186690, 23421232, 23883549, 22901717, 23506247, 22450788
- CYCS (cytochrome c, somatic): PMID 22191213, 20138133, 21718292, 22564901, 20600805, 24509930
- CYLD (CYLD lysine 63 deubiquitinase): PMID 23042240, 24362977, 21355581, 20302073, 20302073
- DDR2 (discoidin domain receptor tyrosine kinase 2): PMID 22484128, 21995833, 25023211, 23811541, 20883732
- DECR1 (2,4-dienoyl-CoA reductase 1): PMID 24463410, 24265029, 23506247, 22538653, 20454706, 24316011
- EMCN (endomucin): PMID 22035979, 22035979, 22035979, 22035979, 22035979, 21605540
- F3 (coagulation factor III, tissue factor): PMID 23109487, 24030873, 23625646, 20846657, 23881864, 23333682
- GINS1 (GINS complex subunit 1): PMID 21829598, 23957842, 25005949, 24447325, 23628332
- GPX1 (glutathione peroxidase 1): PMID 20683720, 24551823, 24269248, 23725833, 21303261, 21867456
- HBB (hemoglobin subunit beta): PMID 20936182, 21510973, 23798888, 23572608, 23831080
- IL10 (interleukin 10): PMID 20843633, 24009834, 20609432, 18955281, 23056142
- IL6 (interleukin 6): PMID 24704487, 20843633, 20946894, 23352442, 24009834, 21182921
- INS (insulin): PMID 23128986, 22754938, 20678557, 23928664, 22664465, 23770343
- IRF6 (interferon regulatory factor 6): PMID 23631491, 23352442, 21182921, 21355275, 24200240, 24558879
- ISYNA1 (inositol-3-phosphate synthase 1): PMID 20238052, 24404336, 20368786, 21699753, 23774261, 24200240
- LCN1 (lipocalin 1): PMID 23024405, 22096990, 22936501, 22613233, 19909759, 23983315
- LDHA (lactate dehydrogenase A): PMID 21702896, 21185197, 20920564, 23767690, 24597831, 23685804
- MAPK3 (mitogen-activated protein kinase 3): PMID 21203441, 21040561, 24078828, 22211962, 22885131
- MMP1 (matrix metallopeptidase 1): PMID 23790863, 23790863, 23763301, 23763301, 23241445
- MPO (myeloperoxidase): PMID 21785638, 21355560, 23767690, 23725833, 23685804, 21505007
- MTOR (mechanistic target of rapamycin kinase): PMID 21995833, 20645814, 20190810, 21894086, 24822217, 24082338
- NDUFA5 (NADH:ubiquinone oxidoreductase subunit A5): PMID 22678028, 21398484, 24463410, 21569861, 22576944, 23050861
- OPTN (optineurin): PMID 21500728, 20843633, 22344529, 23624065, 23760531, 20609432
- PHETA1 (PH domain containing endocytic trafficking adaptor 1): PMID 21336640, 20493682, 22271615, 21876790, 21744274, 23453821
- PLD2 (phospholipase D2): PMID 21384098, 22344748, 24618697, 24262632, 21620893, 21212180
- PLXNA3 (plexin A3): PMID 21408113, 22244952, 22044136, 24651643, 21479350
- PRDX2 (peroxiredoxin 2): PMID 20158570, 22121247, 24169294, 22886763, 24494241, 24253251
- PRKCSH (PRKCSH beta subunit of glucosidase II): PMID 23662182, 22344748, 24618697, 24253251, 24262632, 21620893
- PTGS1 (prostaglandin-endoperoxide synthase 1): PMID 24014914, 24269248, 23471562, 21127289, 21127289, 24412551
- ROS1 (ROS proto-oncogene 1, receptor tyrosine kinase): PMID 24103782, 20136621, 20138133, 20940027, 22274814
- SLC17A5 (solute carrier family 17 member 5): PMID 20669187, 20450052, 20362654, 24075215, 22150781
- SLC7A1 (solute carrier family 7 member 1): PMID 21494204, 24409978, 20417698, 23798888, 20614819, 24316011
- SOD1 (superoxide dismutase 1): PMID 20450052, 25011269, 20362654, 23715855, 21658440, 24206840
- TNF (tumor necrosis factor): PMID 23418178, 21384098, 20363280, 20363280, 20661706, 20843633
- TP53 (tumor protein p53): PMID 20940027, 24940903, 22687398, 20166659, 24206840
- TYR (tyrosinase): PMID 23578837, 20363280, 22044136, 22350499, 20687552
- XDH (xanthine dehydrogenase): PMID 24461522, 21978195, 21313883, 24558879, 21420478
